Organism: Mus musculus
Source: CellMarker 2.0
Tissue: Bone marrow
Condition: Acute Myeloid Leukemia

Marker genes (1):
- Ly6c2 (lymphocyte antigen 6 family memberC2): experiment (PMID 32179751)

Cell type: Granulocyte, Bone marrow, Acute Myeloid Leukemia
Cell Ontology: CL:0000094
Papers: Dissecting the early steps of MLL induced leukaemogenic transformation using a mouse model of AML. Nature communications 2020 (PMID 32179751)
